Organism: Homo sapiens
Source: Probes & Drugs

Targets (8):
- ALDH1A1 (aldehyde dehydrogenase 1 family member A1): biochemical pActivity 4.75
- HTT (huntingtin): biochemical pActivity 4.8
- MAPT (microtubule associated protein tau): biochemical pActivity 4.75
- MITF (melanocyte inducing transcription factor): cellular pActivity 5.02
- NOD1 (nucleotide binding oligomerization domain containing 1): biochemical pActivity 5.37
- RORC (RAR related orphan receptor C): biochemical pActivity 4.9
- TGR: biochemical pActivity 5.1
- TNF (tumor necrosis factor): biochemical pActivity 5.34

Compound: PD226230
